# MP_ATHYROIDISM

Organism: Mus musculus
Source: MSigDB 2026.2.Mm, Mammalian Phenotype Ontology

congenital absence of the thyroid gland or suppression or absence of its hormonal secretion

Members (7):
Fgf10, Nkx2-1, Abca5, Foxe1, Fgfr2, Pax8, Pax3

Exact source: MP:0004663
